# AMP salvage

Organism: Sus scrofa
Source: Gene Ontology annotations
Aspect: biological process
Evidence codes: IBA biological aspect of ancestor; IEA electronic annotation

The chemical reactions and pathways resulting in the formation of adenosine monophosphate (AMP) from derivatives of it (either adenine, ADP or adenosine 3',5'-bisphosphate) without de novo synthesis.

Genes annotated directly (1):
- APRT (adenine phosphoribosyltransferase): involved in, IBA; IEA

Genes annotated directly: involved in, IEA (4):
- ADA (adenosine deaminase)
- ADK (adenosine kinase)
- ADSL (adenylosuccinate lyase)
- ADSS1 (adenylosuccinate synthase 1)

Identifier: GO:0044209
Synonyms: adenosine monophosphate salvage; AMP biosynthetic process via salvage pathway
Parent terms: is a AMP biosynthetic process; is a purine ribonucleotide salvage
